lens placode
Danio rerio, Alliance of Genome Resources curated wild-type expression

Ectodermal primordium of the lens of the eye.

Identifier: ZFA:0000122
Synonyms: lens placodes
Parent terms: is a anatomical entity; is a portion of tissue; part of ectoderm; part of immature eye
Aspect: zebrafish anatomy

Genes expressed here (47):
- aldh2.2 (aldehyde dehydrogenase 2 family member, tandem duplicate 2): (Segmentation:14-19 somites, RNA in situ)
- aplnra (apelin receptor a): (Segmentation:10-13 somites, RNA in situ) PMID:17085078
- btg1 (BTG anti-proliferation factor 1): (Segmentation:14-19 somites, RNA in situ)
- celf1 (cugbp, Elav-like family member 1): (Segmentation:14-19 somites, RNA in situ)
- cers2b (ceramide synthase 2b): (Segmentation:14-19 somites, RNA in situ) PMID:23203913
- eml2 (EMAP like 2): (Segmentation:14-19 somites, RNA in situ)
- etv1 (ETS variant transcription factor 1): (Segmentation:14-19 somites, RNA in situ) PMID:16516559
- etv4 (ETS variant transcription factor 4): (Segmentation:14-19 somites, RNA in situ) PMID:9671318
- fam13a (family with sequence similarity 13 member A): (Segmentation:14-19 somites, RNA in situ)
- fgfr2 (fibroblast growth factor receptor 2): (Segmentation:14-19 somites, RNA in situ) PMID:18089288
- fign (fidgetin): (Segmentation:14-19 somites, RNA in situ)
- foxe3 (forkhead box E3): (Segmentation:10-13 somites, RNA in situ) PMID:19488987; (Segmentation:10-13 somites, RNA in situ) PMID:18327772; 1 more
- gata3 (GATA binding protein 3): (Segmentation:14-19 somites, RNA in situ)
- gja1b (gap junction protein alpha 1b): (Segmentation:10-13 somites, RNA in situ) PMID:28556369
- hexa (hexosaminidase subunit alpha): (Segmentation:14-19 somites, RNA in situ)
- hmx4 (H6 family homeobox 4): (Segmentation:14-19 somites, RNA in situ) PMID:17634100
- igfbp2a (insulin like growth factor binding protein 2a): (Segmentation:14-19 somites, RNA in situ) PMID:15618288
- im:7138016 (im:7138016): (Segmentation:14-19 somites, RNA in situ)
- im:7160415: (Segmentation:14-19 somites, RNA in situ)
- itpk1a (inositol-tetrakisphosphate 1-kinase a): (Segmentation:14-19 somites, RNA in situ)
- ivns1abpa (influenza virus NS1A binding protein a): (Segmentation:14-19 somites, RNA in situ)
- jag1a (jagged canonical Notch ligand 1a): (Segmentation:14-19 somites, RNA in situ)
- llph (LLP homolog, long-term synaptic facilitation factor): (Segmentation:14-19 somites, RNA in situ)
- midn (midnolin): (Segmentation:14-19 somites, RNA in situ)
- ntmt1 (N-terminal Xaa-Pro-Lys N-methyltransferase 1): (Segmentation:14-19 somites, RNA in situ)
- pax6a (paired box 6a): (Segmentation:14-19 somites, immunohistochemistry); (Segmentation:5-9 somites, immunohistochemistry); 1 more
- pax6b (paired box 6b): (Segmentation:10-13 somites, RNA in situ) PMID:9831649
- pdgfra (platelet-derived growth factor receptor, alpha polypeptide): (Segmentation:14-19 somites, RNA in situ)
- pdss1 (prenyl (decaprenyl) diphosphate synthase, subunit 1): (Segmentation:14-19 somites, RNA in situ)
- pitx3 (paired-like homeodomain 3): (Segmentation:10-13 somites, RNA in situ) PMID:15645439; (Segmentation:10-13 somites, RNA in situ) PMID:20885782; 3 more
- prox1a (prospero homeobox 1a): (Segmentation:14-19 somites, immunohistochemistry) PMID:9767161; (Segmentation:1-4 somites, RNA in situ); 4 more
- ptprk (protein tyrosine phosphatase receptor type K): (Segmentation:14-19 somites, RNA in situ)
- sema3aa (sema domain, immunoglobulin domain (Ig), short basic domain, secreted, (semaphorin) 3Aa): (Segmentation:10-13 somites, RNA in situ) PMID:10386838
- sema4c (sema domain, immunoglobulin domain (Ig), transmembrane domain (TM) and short cytoplasmic domain, (semaphorin) 4C): (Segmentation:14-19 somites, RNA in situ)
- sh3bp4a (SH3-domain binding protein 4a): (Segmentation:14-19 somites, RNA in situ)
- si:ch1073-184j22.2 (si:ch1073-184j22.2): (Segmentation:14-19 somites, RNA in situ)
- six3b (SIX homeobox 3b): (Segmentation:14-19 somites, RNA in situ) PMID:9655819
- snai2 (snail family zinc finger 2): (Segmentation:14-19 somites, RNA in situ)
- sox1a (SRY-box transcription factor 1a): (Segmentation:14-19 somites, RNA in situ)
- tfe3b (transcription factor binding to IGHM enhancer 3b): (Segmentation:14-19 somites, RNA in situ) PMID:21932325
- tmem67 (transmembrane protein 67): (Segmentation:14-19 somites, RNA in situ) PMID:33574160
- trmt61a (tRNA methyltransferase 61A): (Segmentation:14-19 somites, RNA in situ)
- trpm7 (transient receptor potential cation channel, subfamily M, member 7): (Segmentation:14-19 somites, RNA in situ)
- utp23 (UTP23 small subunit processome component): (Segmentation:14-19 somites, RNA in situ)
- vcana (versican a): (Segmentation:14-19 somites, RNA in situ)
- zdhhc8b (zDHHC palmitoyltransferase 8b): (Segmentation:14-19 somites, RNA in situ)
- zgc:172136 (zgc:172136): (Segmentation:14-19 somites, RNA in situ)
